3-Methoxyapigenin
Homo sapiens, DSigDB

Evidence: PubChem bioassay activity

Targets (13):
- BAZ2B (bromodomain adjacent to zinc finger domain 2B): Potency 19.9526 uM
- FEN1 (flap structure-specific endonuclease 1): Potency 70.7946 uM
- GFER (growth factor, augmenter of liver regeneration)
- GSK3A (glycogen synthase kinase 3 alpha): AC50_uM 6.968 uM
- MCL1 (MCL1 apoptosis regulator, BCL2 family member): IC50 2.279 uM; IC50 5.405 uM
- POLB (DNA polymerase beta): Potency 3.1623 uM
- POLH (DNA polymerase eta): Potency 4.4668 uM; Potency 7.5686 uM
- POLI (DNA polymerase iota): Potency 5.9728 uM; Potency 14.1254 uM
- POLK (DNA polymerase kappa): Potency 25.1189 uM
- PSIP1 (PC4 and SRSF1 interacting protein 1)
- TRA (T cell receptor alpha locus)
- UHRF1 (ubiquitin like with PHD and ring finger domains 1)
- WRN (WRN RecQ like helicase): Potency 25.1189 uM
